Transcription factor: KMT2A (lysine methyltransferase 2A)
Species: Homo sapiens
Database: ChEA3 tissue library, ovary
Content: genes co-expressed with the factor in samples of this tissue

Co-expressed genes (300):
PRRC2C, HELZ, ASH1L, UTRN, USP34, HERC1, MYCBP2, HIVEP1, KMT2C, MED13, MARF1, QSER1, TJP1, SMG1, BLTP1, ZNF407, BOD1L1, TPR, MACF1, BPTF, PHF3, RANBP2, AFF1, NIPBL, KMT2E,
ALMS1, CBL, WDFY3, GOLGB1, BICRAL, TAF1, TRDJ2, VPS13D, AAK1, OR13H1, SPEN, CENPF, HERC2, CNOT1, ZFC3H1, MAST4, UBR5, TRAJ22, DEFT1P, AKAP9, USF3, VPS13C, LAMTOR5P1, GOLGA4, STAG1,
CNTRL, NIN, RP11-454P7.1, POU2F1, PRDM2, TRAJ37, CEP295, CEP170, TRAJ20, CDC42BPA, RP11-578C11.2, NSD1, HIVEP2, TRBV25OR9-2, RP11-252P18.1, NF1, TRAJ26, OR7A10, GTF2I, CENPC, EP300, KRTAP15-1, SYNE2, BMS1P12, BSPH1,
ATXN7, MUC16, OR4P1P, OR7E1P, JMJD1C, RB1, ZNF859P, OTUD4, ELK4, ATRX, RESP18, CYP2A13, HECTD4, IGHV3-36, RP4-576H24.2, ITGB1P1, DST, TOP2B, BRCA2, AC005488.11, UBN2, MTRNR2L12, MYO5C, ERCC6, ATM,
NANOGP8, RP11-301M17.2, OR10G9, ASXL2, VPS13A, AKAP11, DOCK9, ANKRD36, TRAJ56, SMG1P3, RP11-15J10.1, MDN1, PRR14L, OR8H2, RP11-170L3.6, RP11-812E19.5, ROCK1, OR4C48P, UBR4, INO80D, ITSN2, BCOR, DICER1, BTBD7, F8A1,
PROSER1, RALGAPB, CHD6, VPS13B, CENPE, TRDJ3, CTB-56J15.1, TRAJ36, RP11-495P10.10, TRAV12-1, TRAJ12, MYO5A, GCC2, TRAV41, PDS5B, PCF11, WNK1, OR6M2P, RFX7, NKTR, ROCK2, EEA1, CEP290, RNF213, CWF19L2,
KIF2A, AHNAK, CHD2, DEFB127, RP11-56P9.4, CLOCK, PRKDC, PTPN14, TRAJ45, OR7E37P, ZBED6, DNAJC13, ARFGEF1, RAD50, CPAP, LINC00328-2P, ANKRD36B, MTR, TRRAP, RALGAPA1, MAP1B, SETX, KRTAP9-4, FRY, CEP152,
AC018892.8, RP11-467L19.6, AP000769.1, ASPM, CEP350, MKI67, OR2AJ1, LRRC37A16P, PIAS1, LRRC39, OR8U3, RAPGEF5, LIM2, ZBTB20, EP400, MTCYBP3, ZNF236, TAS2R50, SPATA19, TMEM131, IFNA17, POM121L2, RP11-432M8.1, ZNF804A, TNRC6B,
GK2, KIR2DL3, OR10D4P, WASHC2A, RBM26, RP11-241F15.1, OR4A13P, TLE4, NUTM2E, PHIP, EPC2, AHCTF1, RGPD6, TRAJ23, ZNF280C, FRYL, KAT6A, XRN1, RP11-1277A3.2, NR2C2, UMOD, SMG1P1, PCM1, DEFB122, SLC5A4,
OR2L3, OR51Q1, OFD1P17, FRAS1, ERCC6L2, CT476828.11, CT476828.22, ARID2, YLPM1, OR4C4P, ANAPC1, RP13-228J13.5, AC009237.10, RP11-293F5.8, DRD3, ATP5MKP1, OR8G3, AP000648.3, CNOT6L, CEP170P1, VWA8P1, ZNF292, ERC1, ZNF727, TRPC6P1,
ARAP2, NPIPB1P, ZNF519P3, GS1-388B5.3, NUTM2HP, RP11-195B21.3, SPDYE1, MAPK6P3, PER3, PTPRF, BIRC6, RTN1, ECPAS, AC108938.3, GLYATL1P4, TRAV35, ZFP3, TRAV7, OR10G2, AC092651.1, OR1F1, DEFB117, TRIM49B, BRD10, BANF1P4,
CH17-132F21.4, KIR2DS2, PANX3, OR13D3P, ZNG1E, UACA, KRTAP29-1, GPR33, FAM185BP, KIR2DL2, IGHV1OR16-4, GJA10, SBNO1, ERVFRD-1, OR4C11, ARHGAP21, EFCAB14, DEFB108E, RP11-585F1.6, OR6C65, OR8G2P, RPRD2, ARHGAP32, CHEK2P4, OR8K3
